chromo shadow domain binding (GO:0070087)
Homo sapiens, miEAA, GO Annotations indirect mature

microRNAs (177):
hsa-let-7a-5p, hsa-let-7b-5p, hsa-let-7c-3p, hsa-let-7d-5p, hsa-miR-101-3p, hsa-miR-103a-3p, hsa-miR-106b-5p, hsa-miR-107, hsa-miR-1233-5p, hsa-miR-1278, hsa-miR-128-3p, hsa-miR-129-5p, hsa-miR-1296-3p, hsa-miR-1301-3p, hsa-miR-130b-3p, hsa-miR-136-5p, hsa-miR-144-5p, hsa-miR-146a-5p, hsa-miR-146b-5p, hsa-miR-148a-3p, hsa-miR-149-5p, hsa-miR-155-5p, hsa-miR-1587, hsa-miR-15a-5p, hsa-miR-17-5p,
hsa-miR-181a-5p, hsa-miR-181b-5p, hsa-miR-181c-5p, hsa-miR-181d-5p, hsa-miR-182-5p, hsa-miR-183-5p, hsa-miR-186-5p, hsa-miR-18a-3p, hsa-miR-18a-5p, hsa-miR-18b-5p, hsa-miR-190a-3p, hsa-miR-193b-3p, hsa-miR-196a-5p, hsa-miR-196b-5p, hsa-miR-1972, hsa-miR-19b-3p, hsa-miR-200a-3p, hsa-miR-200c-3p, hsa-miR-20a-5p, hsa-miR-20b-5p, hsa-miR-21-5p, hsa-miR-210-3p, hsa-miR-218-5p, hsa-miR-221-3p, hsa-miR-23b-3p,
hsa-miR-24-3p, hsa-miR-26a-5p, hsa-miR-26b-5p, hsa-miR-27a-3p, hsa-miR-27b-3p, hsa-miR-300, hsa-miR-30a-5p, hsa-miR-30b-5p, hsa-miR-3133, hsa-miR-3161, hsa-miR-3190-5p, hsa-miR-320e, hsa-miR-331-3p, hsa-miR-335-3p, hsa-miR-340-5p, hsa-miR-342-5p, hsa-miR-3606-5p, hsa-miR-3620-5p, hsa-miR-3658, hsa-miR-3671, hsa-miR-369-3p, hsa-miR-377-5p, hsa-miR-378g, hsa-miR-381-3p, hsa-miR-383-3p,
hsa-miR-3907, hsa-miR-3919, hsa-miR-3925-5p, hsa-miR-3934-3p, hsa-miR-3936, hsa-miR-410-3p, hsa-miR-421, hsa-miR-423-5p, hsa-miR-4251, hsa-miR-4262, hsa-miR-4270, hsa-miR-4280, hsa-miR-4307, hsa-miR-4436a, hsa-miR-4441, hsa-miR-4450, hsa-miR-4481, hsa-miR-4492, hsa-miR-4498, hsa-miR-4505, hsa-miR-4650-5p, hsa-miR-4651, hsa-miR-4656, hsa-miR-4664-5p, hsa-miR-4666b,
hsa-miR-4675, hsa-miR-4700-3p, hsa-miR-4717-5p, hsa-miR-4729, hsa-miR-4733-3p, hsa-miR-4735-3p, hsa-miR-4738-5p, hsa-miR-4741, hsa-miR-4742-3p, hsa-miR-4745-5p, hsa-miR-4755-3p, hsa-miR-4760-3p, hsa-miR-4773, hsa-miR-484, hsa-miR-488-3p, hsa-miR-491-5p, hsa-miR-493-3p, hsa-miR-5000-3p, hsa-miR-5001-5p, hsa-miR-5047, hsa-miR-505-3p, hsa-miR-505-5p, hsa-miR-5088-5p, hsa-miR-519d-3p, hsa-miR-520g-3p,
hsa-miR-520h, hsa-miR-541-5p, hsa-miR-542-3p, hsa-miR-556-3p, hsa-miR-5586-5p, hsa-miR-5696, hsa-miR-5702, hsa-miR-5787, hsa-miR-579-3p, hsa-miR-589-5p, hsa-miR-590-3p, hsa-miR-599, hsa-miR-603, hsa-miR-604, hsa-miR-607, hsa-miR-6073, hsa-miR-608, hsa-miR-6086, hsa-miR-615-3p, hsa-miR-624-3p, hsa-miR-647, hsa-miR-6504-3p, hsa-miR-6505-5p, hsa-miR-655-5p, hsa-miR-664a-3p,
hsa-miR-664b-3p, hsa-miR-6737-5p, hsa-miR-6747-5p, hsa-miR-6753-5p, hsa-miR-6754-5p, hsa-miR-6762-3p, hsa-miR-6777-5p, hsa-miR-6778-5p, hsa-miR-6812-5p, hsa-miR-6819-5p, hsa-miR-6826-3p, hsa-miR-6829-5p, hsa-miR-6842-3p, hsa-miR-6857-5p, hsa-miR-6890-5p, hsa-miR-7-1-3p, hsa-miR-7-2-3p, hsa-miR-7113-5p, hsa-miR-7153-5p, hsa-miR-7156-3p, hsa-miR-744-5p, hsa-miR-762, hsa-miR-7850-5p, hsa-miR-877-3p, hsa-miR-92a-3p,
hsa-miR-93-3p, hsa-miR-93-5p
